Gene list: 'de novo' posttranslational protein folding (GO:0051084)
Species: Saccharomyces cerevisiae
Database: YeastEnrichr library GO Biological Process 2018
Set type: genes annotated to a Gene Ontology biological process

Genes (15):
ECM10, HSP10, HSP104, KAR2, LHS1, SIS1, SSA1, SSA2, SSA3, SSA4, SSB1, SSB2, SSC1, SSQ1, SSZ1
